Organism: Rattus norvegicus
Source: Rat Genome Database disease ontology annotations
Evidence codes: ISO sequence orthology; ISS sequence or structural similarity

Genes annotated directly (117):
- Actl9 (actin-like 9): ISO from CTD PMID:23042114
- Ahr (aryl hydrocarbon receptor): ISO from CTD PMID:27869817
- Aicda (activation-induced cytidine deaminase): ISO from ClinVar PMID:28492532
- Apoe (apolipoprotein E): ISO PMID:19116453; ISO from ClinVar PMID:25741868
- Armc9 (armadillo repeat containing 9): ISO from ClinVar PMID:25741868
- Artn (artemin): ISO from CTD PMID:27869817
- Atp1a2 (ATPase Na+/K+ transporting subunit alpha 2): ISO from ClinVar PMID:25741868
- Bdnf (brain-derived neurotrophic factor): ISO PMID:17073871; ISO PMID:17845420 | susceptibility, ISO PMID:19522715
- C3 (complement C3): ISO PMID:3923750
- Card11 (caspase recruitment domain family, member 11): ISO from CTD PMID:23042114; ISO from ClinVar PMID:28492532
- Ccdc39 (coiled-coil domain 39 molecular ruler complex subunit): ISO from ClinVar PMID:21131972
- Ccdc80 (coiled-coil domain containing 80): ISO from CTD PMID:23042114
- Ccl11 (C-C motif chemokine ligand 11): ISO from CTD PMID:18249437
- Ccl17 (C-C motif chemokine ligand 17): ISO from CTD PMID:18249437
- Ccl20 (C-C motif chemokine ligand 20): severity, ISO PMID:11133838 | treatment, ISO PMID:19162238
- Ccl22 (C-C motif chemokine ligand 22): ISO from CTD PMID:18249437
- Ccl24 (C-C motif chemokine ligand 24): ISO from CTD PMID:18249437
- Ccl26 (C-C motif chemokine ligand 26): ISO PMID:14616792
- Ccl27 (C-C motif chemokine ligand 27): ISO PMID:12642842
- Ccl5 (C-C motif chemokine ligand 5): ISO from CTD PMID:18249437
- Ccr2 (C-C motif chemokine receptor 2): ISO PMID:15370700
- Ccr3 (C-C motif chemokine receptor 3): ISO PMID:16449815; ISO from CTD PMID:18249437
- Ccr5 (C-C motif chemokine receptor 5): ISO PMID:16449815; ISO from CTD PMID:18249437
- Cd40 (CD40 molecule): ISO PMID:18693155
- Cdk13 (cyclin-dependent kinase 13): ISO from ClinVar PMID:25741868
- Cdsn (corneodesmosin): ISO PMID:21211653
- Cldn1 (claudin 1): ISO PMID:21163515
- Cldn23 (claudin 23): ISO PMID:21163515
- Cma1 (chymase 1): ISO PMID:16134991
- Col6a5 (collagen type VI alpha 5 chain): ISO PMID:17850181
- Ctla4 (cytotoxic T-lymphocyte-associated protein 4): ISO PMID:22357516 | susceptibility, ISO PMID:16445777
- Cx3cl1 (C-X3-C motif chemokine ligand 1): ISO PMID:15131578
- Cx3cr1 (C-X3-C motif chemokine receptor 1): ISO PMID:15131578; ISO PMID:24821910
- Cxcl10 (C-X-C motif chemokine ligand 10): ISO from CTD PMID:18249437
- Cxcr3 (C-X-C motif chemokine receptor 3): ISO from CTD PMID:18249437
- Cyp1a1 (cytochrome P450, family 1, subfamily a, polypeptide 1): ISO from CTD PMID:27869817
- Cyp4f39 (cytochrome P450, family 4, subfamily f, polypeptide 39): ISO from ClinVar PMID:25741868
- Dnah11 (dynein, axonemal, heavy chain 11): ISO from ClinVar PMID:28492532
- Dock8 (dedicator of cytokinesis 8): ISO PMID:22476911; ISO from ClinVar PMID:25741868
- Emsy (EMSY transcriptional repressor, BRCA2 interacting): ISO from CTD PMID:23042114
- F2 (coagulation factor II, thrombin): ISO PMID:21488867
- Fas (Fas cell surface death receptor): ISO from ClinVar PMID:25741868
- Fcgr2a (Fc gamma receptor 2A): ISO PMID:19414806 | severity, ISO PMID:7564170
- Flg (filaggrin): ISO from CTD PMID:19349982 | onset, ISO PMID:21219289 | severity, ISO PMID:38564302 | susceptibility, ISO PMID:18073125; ISO PMID:19538357; ISO PMID:24521637
- Gabbr1 (gamma-aminobutyric acid type B receptor subunit 1): ISO from ClinVar PMID:25741868
- Glb1 (galactosidase, beta 1): ISO from CTD PMID:23042114
- Gstm1 (glutathione S-transferase mu 1): ISO PMID:20674822 | susceptibility, ISO PMID:21176116
- Gstp1 (glutathione S-transferase pi 1): ISO PMID:20674822 | susceptibility, ISO PMID:19842992
- Gstt1 (glutathione S-transferase theta 1): ISO PMID:19842992
- Havcr1 (hepatitis A virus cellular receptor 1): ISO PMID:16159638 | susceptibility, ISO PMID:16940744
- Hnmt (histamine N-methyltransferase): ISO PMID:19025430
- Ifng (interferon gamma): ISO from CTD PMID:18249437; ISO PMID:22101570
- Ifnl3 (interferon, lambda 3): ISO from CTD PMID:22295096
- Il10 (interleukin 10): ISO from CTD PMID:18249437 | treatment, ISO PMID:23843958
- Il13 (interleukin 13): ISO PMID:10887320; ISO PMID:16672002; ISO from CTD PMID:18249437; 2 more | severity, ISO PMID:17313488; ISO PMID:23317483 | treatment, ISO PMID:19006098
- Il13ra1 (interleukin 13 receptor subunit alpha 1): ISO PMID:14527737
- Il13ra2 (interleukin 13 receptor subunit alpha 2): ISO PMID:20971924; ISO PMID:21462799
- Il17a (interleukin 17A): ISO PMID:22848348 | severity, ISO PMID:18432274 | treatment, ISO PMID:24337738
- Il17f (interleukin 17F): severity, ISO PMID:26155368
- Il18 (interleukin 18): ISO PMID:11490156; ISS from MouseDO | severity, ISO PMID:15317323; ISO PMID:17517100; ISO PMID:22840759
- Il1b (interleukin 1 beta): ISO from CTD PMID:18249437
- Il2 (interleukin 2): ISO PMID:16672002; ISO PMID:1673687; ISO PMID:21982597; 1 more | susceptibility, ISO PMID:16333313
- Il21r (interleukin 21 receptor): ISO PMID:19075398
- Il23a (interleukin 23 subunit alpha): ISO from CTD PMID:33274957
- Il25 (interleukin 25): ISO PMID:23657503
- Il31 (interleukin 31): ISO from CTD PMID:18249437
- Il33 (interleukin 33): ISO from CTD PMID:18249437
- Il4 (interleukin 4): ISO from CTD PMID:11886533; ISO PMID:8363440; ISO PMID:9643293; 1 more
- Il4r (interleukin 4 receptor): susceptibility, ISO PMID:9392697
- Il5 (interleukin 5): ISO from CTD PMID:11886533; ISO PMID:22299064
- Il6 (interleukin 6): ISO from CTD PMID:18249437
- Mapk8 (mitogen-activated protein kinase 8): ISO from CTD PMID:24046278
- Mbl2 (mannose binding lectin 2): susceptibility, ISO PMID:20642202
- Mc1r (melanocortin 1 receptor): ISO PMID:19889022
- Mmp9 (matrix metallopeptidase 9): treatment, ISO PMID:27776525
- Ms4a2 (membrane spanning 4-domains A2): ISO PMID:8817330 | susceptibility, ISO PMID:8817330
- Naa15 (N(alpha)-acetyltransferase 15, NatA auxiliary subunit): ISO from ClinVar PMID:25741868
- Nat2 (N-acetyltransferase 2): susceptibility, ISO PMID:16224574
- Ncf4 (neutrophil cytosolic factor 4): ISO from ClinVar PMID:28492532
- Ngf (nerve growth factor): ISO PMID:17073871
- Ngfr (nerve growth factor receptor): ISO PMID:16586073
- Nlrc4 (NLR family, CARD domain containing 4): ISO from ClinVar PMID:28492532
- Nod1 (nucleotide-binding oligomerization domain containing 1): susceptibility, ISO PMID:15990792
- Ntrk1 (neurotrophic receptor tyrosine kinase 1): ISO PMID:17223862; ISO PMID:18647313
- Osmr (oncostatin M receptor): ISO from ClinVar PMID:25741868
- Ovol1 (ovo like transcriptional repressor 1): ISO from CTD PMID:23042114
- Pcdh1 (protocadherin 1): ISO PMID:23988763
- Pdcd10 (programmed cell death 10): ISO from ClinVar PMID:15543491
- Phf11 (PHD finger protein 11): ISO PMID:15674390
- Plcb1 (phospholipase C beta 1): ISO from ClinVar PMID:25741868
- Pmm2 (phosphomannomutase 2): ISO from ClinVar PMID:25741868
- Pole (DNA polymerase epsilon, catalytic subunit): ISO from ClinVar PMID:25741868
- Ppara (peroxisome proliferator activated receptor alpha): ISO from CTD PMID:18249437; ISO PMID:21633371
- Ppia (peptidylprolyl isomerase A): ISO PMID:32496587
- Pstpip1 (proline-serine-threonine phosphatase-interacting protein 1): ISO from ClinVar PMID:25741868
- Relb (RELB proto-oncogene, NF-kB subunit): ISO PMID:10940923; ISS from MouseDO
- Rnase3 (ribonuclease A family member 3): severity, ISO PMID:8448682
- S100a8 (S100 calcium binding protein A8): ISO from CTD PMID:18336422
- Sele (selectin E): ISO from CTD PMID:12410700
- Selp (selectin P): ISO PMID:12929084
- Shoc2 (SHOC2 leucine-rich repeat scaffold protein): ISO PMID:20882035
- Slc11a1 (solute carrier family 11 member 1): ISO from CTD PMID:16597321
- Slc6a1 (solute carrier family 6 member 1): ISO from ClinVar PMID:25363768
- Spink5 (serine peptidase inhibitor, Kazal type 5): ISO from ClinVar PMID:11511292; ISO PMID:11544479; ISO PMID:12752122; 2 more
- Stat6 (signal transducer and activator of transcription 6): ISO from CTD PMID:15306842
- Tgfb1 (transforming growth factor, beta 1): ISO PMID:11496247; ISO from GAD PMID:15118671
- Timd4 (T-cell immunoglobulin and mucin domain containing 4): susceptibility, ISO PMID:16940744
- Tlr2 (toll-like receptor 2): ISO PMID:17531301 | severity, ISO PMID:19627277; ISO PMID:22032785
- Tlr4 (toll-like receptor 4): ISO PMID:19764566; ISO PMID:23821954
- Tlr7 (toll-like receptor 7): sexual dimorphism, ISO PMID:18682521
- Tlr8 (toll-like receptor 8): sexual dimorphism, ISO PMID:18682521
- Tnf (tumor necrosis factor): susceptibility, ISO PMID:22533231
- Tnfaip6 (TNF alpha induced protein 6): ISO PMID:16650051
- Tnfrsf13b (TNF receptor superfamily member 13B): ISO from ClinVar PMID:16007086
- Tslp (thymic stromal lymphopoietin): ISO from CTD PMID:16880407; ISO PMID:20624642; ISO PMID:24341479; 1 more | treatment, ISO PMID:29310423
- Vdr (vitamin D receptor): severity, ISO PMID:23034014
- Vnn1 (vanin 1): ISO from CTD PMID:19322213

Genes annotated directly: ISO from ClinVar (9):
- Cacna1d (calcium voltage-gated channel subunit alpha1 D)
- Cic (capicua transcriptional repressor)
- Cul4b (cullin 4B)
- Ep300 (EP300 lysine acetyltransferase)
- Hydin (Hydin, axonemal central pair apparatus protein)
- Kcnj11 (potassium inwardly-rectifying channel, subfamily J, member 11)
- Lrba (LPS responsive beige-like anchor protein)
- Setx (senataxin)
- Trio (trio Rho guanine nucleotide exchange factor)

Genes annotated directly: ISS from MouseDO (10):
Adam17, Casp8, Ctse, Nfkbia, Nfkbiz, Sharpin, Tmem79, Traf3ip2, Trpv3, Wasl

Shown not to apply (7):
- Bdnf : no association, ISO PMID:19038326
- Flg : no association, ISO PMID:34407261
- Il18 : no association, ISO PMID:22840759
- Nat2 : no association, ISO PMID:14528063
- Npsr1 (neuropeptide S receptor 1): no association, ISO PMID:15990798
- Spink5 : no association, ISO PMID:14551605; ISO PMID:21585560
- Vdr : no association, ISO PMID:23034014

Disease: atopic dermatitis
An allergic contact dermatitis that is a chronically relapsing inflammatory allergic response located in the skin that causes itching and flaking.
Identifier: DOID:3310
Synonyms: allergic dermatitis; ATOD; atopic dermatitides; atopic eczema; atopic neurodermatitides; atopic neurodermatitis
Parent terms: is a allergic contact dermatitis; is a Immediate Hypersensitivity; is a Genetic Skin Diseases
Child terms with annotated genes: atopic dermatitis 2 (1)
